Organism: Homo sapiens
Source: Enrichr library Rare Diseases AutoRIF Gene Lists
Set type: genes associated with a disease
Resource: https://amp.pharm.mssm.edu/geneshot/

Genes (64):
ABCB4 ORAI1 MTM1 DMD CYBA RPGR EPM2A CBS MPG CA2 VPS13A MAL BAX OTC PRKN NCF2 CD34 GNA14 TYR NCF4 NCF1 CYBB STOM C3 BAD
ATG7 CIT RAC1 XK VAMP8 ADM CASP3 PTS LYN PAK1 SLC4A1 ULK1 C9orf72 KCNN4 PANK2 ADD2 EPB41L2 PRRT2 GHRH VPS13D SRI CRP COIL SRC PIK3CB
SYK POLE APOB ECD HTT VPS13C MBP KEL JPH3 SMS BCL2 MAGEB16 GPI LAMP1

Gene set: Choreoacanthocytosis
